Organism: Xenopus laevis
Source: Gene Ontology annotations
Aspect: biological process
Evidence codes: IEA electronic annotation; ISS sequence or structural similarity

Genes annotated directly (1):
- smg9.S (SMG9 nonsense mediated mRNA decay factor S homeolog): acts upstream of or within, IEA; ISS

Genes annotated directly: acts upstream of or within, ISS (4):
pnrc2.L pym1.L pnrc2.S ncbp2.L

Genes annotated directly: acts upstream of or within, IEA (13):
upf3b.L, upf1.S, upf2.S, dcp2.S, dcp2.L, smg6.L, upf1.L, upf2.L, smg8.S, smg8.L, upf3b.S, smg1.S, upf3a.L

Further genes annotated to more specific terms (1):
- skic8.L (SKI8 subunit of superkiller complex L homeolog)

GO term: nuclear-transcribed mRNA catabolic process, nonsense-mediated decay
The nonsense-mediated decay pathway for nuclear-transcribed mRNAs degrades mRNAs in which an amino-acid codon has changed to a nonsense codon; this prevents the translation of such mRNAs into truncated, and potentially harmful, proteins.
Identifier: GO:0000184
Synonyms: mRNA breakdown, nonsense-mediated decay; mRNA catabolic process, nonsense-mediated; mRNA catabolism, nonsense-mediated; mRNA degradation, nonsense-mediated decay; nonsense-mediated mRNA decay; nuclear mRNA catabolic process, nonsense-mediated decay
Parent terms: is a nuclear-transcribed mRNA catabolic process
Child terms with annotated genes: nuclear-transcribed mRNA catabolic process, 3'-5' exonucleolytic nonsense-mediated decay (1)
